brain-derived neurotrophic factor receptor signaling pathway (GO:0031547)
Homo sapiens, miEAA, GO Annotations indirect mature

microRNAs (40):
hsa-miR-10b-5p, hsa-miR-149-5p, hsa-miR-3667-5p, hsa-miR-132-3p, hsa-miR-3620-3p, hsa-miR-204-5p, hsa-miR-96-5p, hsa-miR-155-5p, hsa-miR-124-3p, hsa-miR-7152-3p, hsa-miR-145-3p, hsa-miR-5002-5p, hsa-miR-15a-5p, hsa-miR-210-3p, hsa-miR-22-3p, hsa-miR-16-5p, hsa-miR-613, hsa-miR-200c-3p, hsa-miR-19a-3p, hsa-miR-7114-3p, hsa-miR-3942-3p, hsa-miR-615-3p, hsa-miR-182-5p, hsa-miR-659-3p, hsa-miR-335-3p,
hsa-miR-339-5p, hsa-miR-8066, hsa-miR-4720-5p, hsa-miR-581, hsa-miR-1180-5p, hsa-miR-335-5p, hsa-miR-6748-3p, hsa-miR-10a-5p, hsa-miR-1-5p, hsa-miR-19b-3p, hsa-miR-4750-3p, hsa-miR-29b-2-5p, hsa-miR-30a-5p, hsa-miR-1-3p, hsa-miR-206
